# kuru

Organism: Rattus norvegicus
Source: Rat Genome Database disease ontology annotations
Evidence codes: ISO sequence orthology

A prion disease found exclusively among the Fore linguistic group natives of the highlands of NEW GUINEA. The illness is primarily restricted to adult females and children of both sexes. It is marked by the subacute onset of tremor and ataxia followed by motor weakness and incontinence. Death occurs within 3-6 months of disease onset. The condition is associated with ritual cannibalism, and has become rare since this practice has been discontinued. Pathologic features include a noninflammatory loss of neurons that is most prominent in the cerebellum, glial proliferation, and amyloid plaques. (From Adams et al., Principles of Neurology, 6th ed, p773)

Genes annotated directly (1):
- Prnp (prion protein): ISO from CTD; ISO from OMIM; ISO from ClinVar PMID:10360778

Identifier: DOID:648
Synonyms: kuru encephalopathy
Parent terms: is a prion disease
